Organism: Xenopus tropicalis
Source: Alliance of Genome Resources disease annotations
Evidence codes: IEA electronic annotation

Associated genes (3):
- gh2 (growth hormone 2): implicated via orthology, IEA based on GH1 (Hsa)
- aire (autoimmune regulator): implicated via orthology, IEA based on AIRE (Hsa), Aire (Mmu)
- ghrh (growth hormone releasing hormone): implicated via orthology, IEA based on GHRH (Hsa)

Disease: autoimmune polyendocrine syndrome type 1
An autoimmune polyendocrine syndrome that is inherited in an autosomal recessive fashion, which is characterized by abnormal functioning of the immune system that causes auto-reactivity against endocrine organs.
Identifier: DOID:0050167
Synonyms: APS1; APS I; APS type 1; autoimmune polyendocrine syndrome type I, with or without reversible metaphyseal dysplasia; autoimmune polyendocrinopathy-candidiasis-ectodermal dystrophy; autoimmune polyendocrinopathy syndrome type 1
Parent terms: is a autoimmune polyendocrine syndrome
